Gene list: PMC10330983-ab-22-0432-Supplementary-Table-8.pdf-42-ERG ERG
Species: Homo sapiens
Database: Enrichr library Rummagene transcription factors
Study: PMC10330983
Set type: gene sets mined from supplementary tables of open-access papers
Resource: https://rummagene.com/

Genes (22):
- ARB2A (ARB2 cotranscriptional regulator A)
- ATOSA (atos homolog A)
- ERGIC1 (endoplasmic reticulum-golgi intermediate compartment 1)
- ERICH1 (glutamate rich 1)
- ERMP1 (endoplasmic reticulum metallopeptidase 1)
- ERO1A (endoplasmic reticulum oxidoreductase 1 alpha)
- ERP27 (endoplasmic reticulum protein 27)
- ESRRB (estrogen related receptor beta)
- EXD2 (exonuclease 3'-5' domain containing 2)
- EXOC6B (exocyst complex component 6B)
- EXOC7 (exocyst complex component 7)
- EXOSC10 (exosome component 10)
- F8 (coagulation factor VIII)
- FAM13A (family with sequence similarity 13 member A)
- FAM163A (family with sequence similarity 163 member A)
- FAM184B (family with sequence similarity 184 member B)
- FAM20B (FAM20B glycosaminoglycan xylosylkinase)
- FAM234B (family with sequence similarity 234 member B)
- FAM241A (family with sequence similarity 241 member A)
- FAM43A (family with sequence similarity 43 member A)
- FBRSL1 (fibrosin like 1)
- FBXO43 (F-box protein 43)
